autosomal recessive intellectual developmental disorder 41
Rattus norvegicus, Rat Genome Database disease ontology annotations

An autosomal recessive intellectual developmental disorder that has material basis in homozygous or compound heterozygous mutation in the KPTN gene on chromosome 19q13.

Identifier: DOID:0081206
Synonyms: KPTN-RELATED CONDITION; KPTN-RELATED DISORDERS; MACROCEPHALY-DEVELOPMENTAL DELAY SYNDROME; mental retardation, autosomal recessive 41; MRT41
Parent terms: is a autosomal recessive intellectual developmental disorder
Evidence codes: ISO sequence orthology; ISS sequence or structural similarity

Genes annotated directly (4):
- Kptn (kaptin (actin binding protein)): ISO from OMIM; ISO from ClinVar PMID:16199547; ISS from MouseDO
- Ppp2r5c (protein phosphatase 2, regulatory subunit B', gamma): ISO from ClinVar PMID:25741868
- Rab5c (RAB5C, member RAS oncogene family): ISO from ClinVar PMID:25741868
- Scamp5 (secretory carrier membrane protein 5): ISO from ClinVar PMID:25741868
